microRNA set: mammary gland branching involved in thelarche
Species: Mus musculus
Database: miEAA, miRPathDB GO Biological process mature

microRNAs (12):
- mmu-miR-135a-5p
- mmu-miR-135b-5p
- mmu-miR-23a-3p
- mmu-miR-23b-3p
- mmu-miR-34a-5p
- mmu-miR-34c-5p
- mmu-miR-449a-5p
- mmu-miR-449b
- mmu-miR-449c-5p
- mmu-miR-511-5p
- mmu-miR-532-5p
- mmu-miR-582-5p
